microRNA set: chr17 48032882 48037247
Species: Homo sapiens
Database: miEAA, miRBase Cluster precursor

microRNAs (2):
- hsa-mir-10226
- hsa-mir-152
